Relations of Homo sapiens METTL3 in curated interaction databases, through Pathway Commons

METTL3 interacts with ACAT1 (IntAct/BioGRID) [PMID 29507755]; ACTB (IntAct/BioGRID) [PMID 29507755]; ACTC1 (IntAct/BioGRID) [PMID 29507755]; ACTR2 (IntAct/BioGRID) [PMID 26496610]; AFG2B (IntAct/BioGRID) [PMID 29507755]; AFMID (IntAct/BioGRID) [PMID 29507755]; AKAP8L (IntAct/BioGRID) [PMID 29507755]; ALB (IntAct/BioGRID) [PMID 29507755]; AMBRA1 (IntAct/BioGRID) [PMID 29507755]; ANXA1 (IntAct/BioGRID) [PMID 29507755]; ANXA2 (IntAct/BioGRID) [PMID 29507755]; ARFIP2 (IntAct/BioGRID) [PMID 29507755]; ARID5B (IntAct/BioGRID) [PMID 29507755]; ATF1 (BioGRID) [PMID 29507755]; ATP5F1A (IntAct/BioGRID) [PMID 29507755]; BAG1 (IntAct/BioGRID) [PMID 29507755]; BAG2 (IntAct/BioGRID) [PMID 29507755]; BAG3 (IntAct/BioGRID) [PMID 29507755]; BAG5 (IntAct/BioGRID) [PMID 29507755]; BAG6 (IntAct/BioGRID) [PMID 29507755]; BMAL2 (IntAct/BioGRID) [PMID 28514442]; BRD2 (BioGRID) [PMID 30554943]; BRD4 (BioGRID) [PMID 32416067]; BRMS1 (IntAct/BioGRID) [PMID 29507755]; BTN1A1 (IntAct/BioGRID) [PMID 29507755].
METTL3 interacts with C18orf63 (IntAct/BioGRID) [PMID 29507755]; C1QBP (IntAct/BioGRID) [PMID 29507755]; C1orf167 (IntAct/BioGRID) [PMID 29507755]; C4A (IntAct/BioGRID) [PMID 29507755]; CAD (IntAct/BioGRID) [PMID 29507755]; CASP14 (IntAct/BioGRID) [PMID 29507755]; CBLL1 (IntAct/BioGRID) [PMID 29507755]; CCAR2 (IntAct/BioGRID) [PMID 29507755]; CCT2 (IntAct/BioGRID) [PMID 29507755]; CCT3 (IntAct/BioGRID) [PMID 29507755]; CCT4 (IntAct/BioGRID) [PMID 29507755]; CCT5 (IntAct/BioGRID) [PMID 29507755]; CCT6A (IntAct/BioGRID) [PMID 29507755]; CCT7 (IntAct/BioGRID) [PMID 29507755]; CCT8 (IntAct/BioGRID) [PMID 29507755]; CD302 (IntAct/BioGRID) [PMID 29507755]; CDK9 (IntAct/BioGRID) [PMID 29507755]; CDKN2A (IntAct/BioGRID) [PMID 29507755]; CEP19 (IntAct/BioGRID) [PMID 26638075]; COL14A1 (IntAct/BioGRID) [PMID 29507755]; CPSF6 (BioGRID) [PMID 35271311]; CSTA (IntAct/BioGRID) [PMID 29507755]; CUL2 (IntAct/BioGRID) [PMID 29507755]; CYTH3 (BioGRID) [PMID 35831314]; DCD (IntAct/BioGRID) [PMID 29507755].
METTL3 interacts with DDB1 (IntAct/BioGRID) [PMID 29507755]; DDB2 (IntAct/BioGRID) [PMID 29507755]; DDX39A (IntAct/BioGRID) [PMID 29507755]; DDX3X (IntAct/BioGRID) [PMID 29507755]; DDX3Y (IntAct/BioGRID) [PMID 29507755]; DDX5 (IntAct/BioGRID) [PMID 29507755]; DGCR8 (BioGRID) [PMID 35907010]; DMBT1 (IntAct/BioGRID) [PMID 29507755]; DNAJA1 (IntAct/BioGRID) [PMID 29507755, 35271311]; DNAJA2 (IntAct/BioGRID) [PMID 29507755]; DNAJB1 (IntAct/BioGRID) [PMID 29507755]; DNAJB4 (IntAct/BioGRID) [PMID 29507755]; DNAJB6 (IntAct/BioGRID) [PMID 29507755]; DNAJC7 (IntAct/BioGRID) [PMID 29507755]; DSC1 (IntAct/BioGRID) [PMID 29507755]; DSG1 (IntAct/BioGRID) [PMID 29507755]; DSP (IntAct/BioGRID) [PMID 29507755]; DYNLL1 (IntAct/BioGRID) [PMID 29507755]; ECT2 (BioGRID) [PMID 31586073]; EEF1A1 (IntAct/BioGRID) [PMID 29507755]; EEF2 (IntAct/BioGRID) [PMID 29507755]; EIF3B (BioGRID) [PMID 30232453]; EIF3G (BioGRID) [PMID 30232453]; EIF3H (BioGRID) [PMID 30232453]; EIF3I (BioGRID) [PMID 30232453].
METTL3 interacts with EIF3J (BioGRID) [PMID 30232453]; EIF3M (BioGRID) [PMID 30232453]; EIF4A3 (BioGRID) [PMID 29395067]; EIF4B (IntAct/BioGRID) [PMID 29507755]; EIF4E (BioGRID) [PMID 30232453]; ELOB (IntAct/BioGRID) [PMID 29507755]; ELOC (IntAct/BioGRID) [PMID 29507755]; ESR1 (IntAct/BioGRID) [PMID 31527615]; EWSR1 (IntAct/BioGRID) [PMID 29507755]; FASN (IntAct/BioGRID) [PMID 29507755]; FLG2 (IntAct/BioGRID) [PMID 29507755]; FUBP1 (BioGRID) [PMID 31553912]; FUS (IntAct/BioGRID) [PMID 29507755]; GAPDH (IntAct/BioGRID) [PMID 29507755]; GNL3 (IntAct/BioGRID) [PMID 29507755]; GTF2I (IntAct/BioGRID) [PMID 29507755]; GTF3C4 (IntAct/BioGRID) [PMID 29507755]; GTF3C5 (IntAct/BioGRID) [PMID 29507755]; H2BC10 (IntAct/BioGRID) [PMID 25281560, 34079125]; H2BC12 (IntAct/BioGRID) [PMID 29507755]; H2BC4 (IntAct/BioGRID) [PMID 25281560, 34079125]; H2BC6 (IntAct/BioGRID) [PMID 25281560, 34079125]; H2BC7 (IntAct/BioGRID) [PMID 25281560, 34079125]; H2BC8 (IntAct/BioGRID) [PMID 25281560, 34079125]; H3-5 (IntAct/BioGRID) [PMID 29507755].
METTL3 interacts with H4C1 (IntAct/BioGRID) [PMID 29507755]; H4C11 (IntAct/BioGRID) [PMID 29507755]; H4C12 (IntAct/BioGRID) [PMID 29507755]; H4C13 (IntAct/BioGRID) [PMID 29507755]; H4C14 (IntAct/BioGRID) [PMID 29507755]; H4C15 (IntAct/BioGRID) [PMID 29507755]; H4C16 (IntAct/BioGRID) [PMID 29507755]; H4C2 (IntAct/BioGRID) [PMID 29507755]; H4C3 (IntAct/BioGRID) [PMID 29507755]; H4C4 (IntAct/BioGRID) [PMID 29507755]; H4C5 (IntAct/BioGRID) [PMID 29507755]; H4C6 (IntAct/BioGRID) [PMID 29507755]; H4C8 (IntAct/BioGRID) [PMID 29507755]; H4C9 (IntAct/BioGRID) [PMID 29507755]; HDAC1 (IntAct/BioGRID) [PMID 29507755]; HDAC2 (IntAct/BioGRID) [PMID 29507755]; HNF4A (BIND) [PMID 14988562]; HNRNPA3 (IntAct/BioGRID) [PMID 29507755]; HNRNPCL1 (IntAct/BioGRID) [PMID 29507755]; HNRNPD (IntAct/BioGRID) [PMID 29507755]; HNRNPF (IntAct/BioGRID) [PMID 29507755]; HNRNPH1 (IntAct/BioGRID) [PMID 29507755]; HNRNPK (IntAct/BioGRID) [PMID 29507755]; HNRNPM (IntAct/BioGRID) [PMID 29507755]; HNRNPR (IntAct/BioGRID) [PMID 29507755].
METTL3 interacts with HNRNPU (IntAct/BioGRID) [PMID 29507755]; HRNR (IntAct/BioGRID) [PMID 29507755]; HSP90AA1 (IntAct/BioGRID) [PMID 29507755]; HSP90AB1 (IntAct/BioGRID) [PMID 29507755]; HSPA1A (IntAct/BioGRID) [PMID 29507755]; HSPA1B (IntAct/BioGRID) [PMID 29507755]; HSPA4 (IntAct/BioGRID) [PMID 29507755]; HSPA4L (IntAct/BioGRID) [PMID 29507755]; HSPA5 (IntAct/BioGRID) [PMID 29507755]; HSPA7 (BioGRID) [PMID 29507755]; HSPA8 (IntAct/BioGRID) [PMID 29507755]; HSPA9 (IntAct/BioGRID) [PMID 29507755]; HSPBP1 (IntAct/BioGRID) [PMID 29507755]; HSPD1 (IntAct/BioGRID) [PMID 29507755]; HSPH1 (IntAct/BioGRID) [PMID 29507755]; HTATSF1 (IntAct/BioGRID) [PMID 29507755]; HUWE1 (IntAct/BioGRID) [PMID 29507755]; IGHG1 (IntAct) [PMID 29507755]; IGHG2 (IntAct) [PMID 29507755]; IGKV1-33 (IntAct) [PMID 29507755]; IGKV1-39 (IntAct) [PMID 29507755]; IGKV1-5 (IntAct) [PMID 29507755]; IGKV1D-12 (IntAct) [PMID 29507755]; IGKV1D-33 (IntAct) [PMID 29507755]; IGKV2D-28 (IntAct) [PMID 29507755].
METTL3 interacts with ILF2 (IntAct/BioGRID) [PMID 29507755]; IMPDH2 (IntAct/BioGRID) [PMID 29507755]; INPPL1 (BioGRID) [PMID 35271311]; KCNH1 (IntAct/BioGRID) [PMID 29507755]; KHDRBS3 (IntAct/BioGRID) [PMID 29507755]; KHSRP (IntAct/BioGRID) [PMID 29507755]; KPLCE (IntAct/BioGRID) [PMID 29507755]; KRT1 (IntAct/BioGRID) [PMID 29507755]; KRT10 (IntAct/BioGRID) [PMID 29507755]; KRT14 (IntAct/BioGRID) [PMID 29507755]; KRT16 (IntAct/BioGRID) [PMID 29507755]; KRT18 (IntAct/BioGRID) [PMID 29507755]; KRT2 (IntAct/BioGRID) [PMID 29507755]; KRT5 (IntAct/BioGRID) [PMID 29507755]; KRT6A (IntAct/BioGRID) [PMID 29507755]; KRT72 (IntAct/BioGRID) [PMID 29507755]; KRT84 (IntAct/BioGRID) [PMID 29507755]; KRT9 (IntAct/BioGRID) [PMID 29507755]; LGALS7 (IntAct/BioGRID) [PMID 28514442]; LGALS7B (IntAct/BioGRID) [PMID 28514442]; LMNA (IntAct/BioGRID) [PMID 29507755]; LMNB2 (BioGRID) [PMID 33961781]; LSM4 (IntAct/BioGRID) [PMID 29507755]; LTF (IntAct/BioGRID) [PMID 29507755]; LYZ (IntAct/BioGRID) [PMID 29507755].
METTL3 interacts with MAPK1 (BioGRID) [PMID 33217317]; MAPK14 (BioGRID) [PMID 33217317]; MAPK3 (BioGRID) [PMID 33217317]; MAPK8 (BioGRID) [PMID 33217317]; MATR3 (IntAct/BioGRID) [PMID 29507755]; MCM3 (IntAct/BioGRID) [PMID 29507755]; METTL14 (IntAct/DIP/BioGRID) [PMID 22939629, 24316715, 24394384, 26344197, 26496610, 27281194 and 9 more]; MLF2 (IntAct/BioGRID) [PMID 29507755]; MOV10 (BioGRID) [PMID 22658674]; MPP1 (IntAct/BioGRID) [PMID 26496610]; MSH2 (IntAct/BioGRID) [PMID 29507755]; MSH6 (IntAct/BioGRID) [PMID 29507755]; MTDH (BioGRID) [PMID 22199357]; MYC (IntAct/BioGRID) [PMID 26496610]; NCBP1 (BioGRID) [PMID 30232453]; NDUFAB1 (IntAct/BioGRID) [PMID 29507755]; NFIB (IntAct/BioGRID) [PMID 29507755]; NONO (IntAct/BioGRID) [PMID 29507755]; NPM1 (IntAct/BioGRID) [PMID 29507755]; NSUN2 (IntAct/BioGRID) [PMID 28514442, 33961781]; NUDT21 (IntAct/BioGRID) [PMID 29507755]; NUP210P1 (BioGRID) [PMID 33961781]; OLFM2 (IntAct/BioGRID) [PMID 28514442]; PCBP1 (IntAct/BioGRID) [PMID 29507755]; PCBP2 (IntAct/BioGRID) [PMID 29507755].
METTL3 interacts with PFKP (IntAct/BioGRID) [PMID 29507755]; PHGDH (IntAct/BioGRID) [PMID 29507755]; PIAS4 (BioGRID) [PMID 33961781]; POLD1 (IntAct/BioGRID) [PMID 29507755]; POLR2B (BioGRID) [PMID 35271311]; PPHLN1 (IntAct/BioGRID) [PMID 26496610]; PPP2R5A (BioGRID) [PMID 29507755]; PPP2R5B (BioGRID) [PMID 29507755]; PRAME (IntAct/BioGRID) [PMID 29507755]; PRDX2 (IntAct/BioGRID) [PMID 29507755]; PRKDC (IntAct/BioGRID) [PMID 29507755]; PRMT1 (IntAct/BioGRID) [PMID 29507755]; PRMT5 (IntAct/BioGRID) [PMID 29507755]; PRPF31 (IntAct/BioGRID) [PMID 29507755]; PRSS3 (IntAct/BioGRID) [PMID 29507755]; PSIP1 (BioGRID) [PMID 35831314]; PSMC1 (IntAct/BioGRID) [PMID 29507755]; PSMC3 (IntAct/BioGRID) [PMID 29507755]; PSMC4 (IntAct/BioGRID) [PMID 29507755]; PSMC5 (IntAct/BioGRID) [PMID 29507755]; PSMC6 (IntAct/BioGRID) [PMID 29507755]; PSMD13 (IntAct/BioGRID) [PMID 29507755]; PTBP1 (IntAct/BioGRID) [PMID 29507755]; PTGES3 (BioGRID) [PMID 35271311]; PTH (BioGRID) [PMID 29507755].
METTL3 interacts with PUF60 (IntAct/BioGRID) [PMID 29507755]; RAPGEF4 (IntAct/BioGRID) [PMID 29507755]; RARA (BioGRID) [PMID 29507755]; RB1 (IntAct) [PMID 34591642]; RBBP7 (IntAct/BioGRID) [PMID 29507755]; RBM15 (IntAct/BioGRID) [PMID 29507755]; RBM15B (IntAct/BioGRID) [PMID 26496610]; RBM4B (BioGRID) [PMID 35831314]; RNF40 (BioGRID) [PMID 35271311]; ROBO2 (IntAct/BioGRID) [PMID 26496610]; RPL13 (IntAct/BioGRID) [PMID 29507755]; RPL23 (IntAct/BioGRID) [PMID 29507755]; RPL24 (IntAct/BioGRID) [PMID 29507755]; RPL38 (IntAct/BioGRID) [PMID 29507755]; RPS14 (IntAct/BioGRID) [PMID 29507755]; RPS26 (IntAct/BioGRID) [PMID 29507755]; RUVBL1 (IntAct/BioGRID) [PMID 29507755]; RUVBL2 (IntAct/BioGRID) [PMID 29507755]; RYR1 (IntAct/BioGRID) [PMID 29507755]; SEL1L (IntAct/BioGRID) [PMID 26496610]; SF3B2 (IntAct/BioGRID) [PMID 29507755]; SFPQ (IntAct/BioGRID) [PMID 29507755]; SHARPIN (BioGRID) [PMID 33961781]; SIRT6 (IntAct/BioGRID) [PMID 28514442]; SMAD2 (BioGRID) [PMID 29489750].
METTL3 interacts with SMAD3 (BioGRID) [PMID 29489750]; SNAPC4 (BioGRID) [PMID 33961781]; SNRNP200 (IntAct/BioGRID) [PMID 29507755]; SNRNP70 (IntAct/BioGRID) [PMID 29507755]; SNRPB (IntAct/BioGRID) [PMID 29507755]; SNRPD3 (IntAct/BioGRID) [PMID 29507755]; SNW1 (BioGRID) [PMID 20467437]; SNX2 (BioGRID) [PMID 35831314]; SPANXN4 (BioGRID) [PMID 33961781]; SPANXN5 (BioGRID) [PMID 33961781]; SRSF2 (IntAct/BioGRID) [PMID 29507755]; STIP1 (IntAct/BioGRID) [PMID 29507755]; STUB1 (IntAct/BioGRID) [PMID 29507755]; SYNCRIP (IntAct/BioGRID) [PMID 29507755]; TARDBP (IntAct/BioGRID) [PMID 29507755]; TBC1D10C (IntAct/BioGRID) [PMID 29507755]; TBL1XR1 (IntAct/BioGRID) [PMID 29507755]; TBR1 (IntAct/BioGRID) [PMID 29507755]; TCP1 (IntAct/BioGRID) [PMID 29507755]; TERF2IP (BioGRID) [PMID 34079125]; THRAP3 (IntAct/BioGRID) [PMID 29507755]; TLK2 (IntAct) [PMID 33323470]; TMEM200B (IntAct/BioGRID) [PMID 29507755]; TMPO (IntAct/BioGRID) [PMID 29507755]; TOP1 (BioGRID) [PMID 35271311].
METTL3 interacts with TRIM28 (IntAct/BioGRID) [PMID 29507755]; TRIM67 (BioGRID) [PMID 36215168]; TSEN34 (IntAct/BioGRID) [PMID 29507755]; TUBA1C (IntAct/BioGRID) [PMID 29507755]; TUBA4A (IntAct/BioGRID) [PMID 29507755]; TUBAL3 (IntAct/BioGRID) [PMID 29507755]; TUBB (IntAct/BioGRID) [PMID 29507755]; TUBB2A (IntAct/BioGRID) [PMID 29507755]; TUBB4A (IntAct/BioGRID) [PMID 29507755]; TUBB4B (IntAct/BioGRID) [PMID 29507755]; TUFM (IntAct/BioGRID) [PMID 29507755]; TXN (IntAct/BioGRID) [PMID 29507755]; U2AF2 (IntAct/BioGRID) [PMID 29507755]; UBC (IntAct/BioGRID) [PMID 29507755]; UBR5 (IntAct/BioGRID) [PMID 29507755]; UCHL1 (BioGRID) [PMID 32120844]; UCKL1 (IntAct/BioGRID) [PMID 29507755]; USP5 (BioGRID) [PMID 33217317]; VCP (IntAct/BioGRID) [PMID 29507755]; VIM (IntAct/BioGRID) [PMID 29507755]; VIRMA (IntAct/BioGRID) [PMID 29395067, 29507755]; VPS4A (IntAct/BioGRID) [PMID 29507755]; WDR5 (BioGRID) [PMID 33022573]; WDR77 (IntAct/BioGRID) [PMID 29507755]; WRNIP1 (IntAct/BioGRID) [PMID 29507755].
METTL3 interacts with WTAP (IntAct/DIP/BioGRID) [PMID 24316715, 26496610, 29489750, 29506078, 29507755, 33217317]; XRCC6 (IntAct/BioGRID) [PMID 29507755]; XRN2 (IntAct/BioGRID) [PMID 29507755]; ZC3H13 (IntAct/BioGRID) [PMID 29507755]; ZRANB1 (BioGRID) [PMID 35944360]; ZRANB2 (IntAct/BioGRID) [PMID 29507755].
METTL3 is in a complex with CBLL1 (IntAct) [PMID 14681455, 24316715, 29507755]; METTL14 (IntAct) [PMID 14681455, 24316715, 29507755]; VIRMA (IntAct) [PMID 14681455, 24316715, 29507755]; WTAP (IntAct) [PMID 14681455, 24316715, 29507755]; ZC3H13 (IntAct) [PMID 14681455, 24316715, 29507755].